Ergic2
Mus musculus, miEAA, miRTarBase mature

microRNAs (2):
- mmu-miR-466h-3p
- mmu-miR-590-3p
